# ZNF75D (zinc finger protein 75D)

Organism: Homo sapiens
Source: ChEA3, GTEx co-expression library
Content: the 300 genes whose expression follows the factor's most closely across GTEx samples

Co-expressed genes (300):
CLK2, GHDC, SGSH, FAM111A, SF3B1, AKAP17A, TMEM138, TBX3, METTL17, PNKP, RBM39, SHLD2, PSMA3-AS1, ACCS, ENOSF1, CD46, GGA2, ZBTB40, RAG1, MED12, ITFG2, SRSF6, TMCO4, NIT1, TTC17,
DDX39B, ANKHD1, WDR5B, COG3, GIPC2, ANKRD49, SNTB1, CCNL2, VMAC, ARHGEF40, GOLGB1, TTC31, ABHD14B, ZNF384, HDHD3, NAGLU, NHLRC3, SLC8B1, GATAD1, UBA7, ABCC3, TIA1, CHKB, ATP6V1F, HNRNPH1,
HELQ, AHSA2P, CRYZL2P, NR5A1, PPIL2, ARFGAP3, ECE1, FBXW2, MOGS, ZNF700, RNF213, CREBZF, RARRES2, SLC38A10, PRP4K, EVI5L, ZNF449, PHYKPL, SKIC2, OGT, WDR11, ERGIC1, SYVN1, IKBKB, MED23,
HABP4, PRPF3, ARMCX5, ZNF33A, ORMDL1, NSUN5P1, POLM, SOAT1, RER1, NUTF2, GSAP, IRF3, NXF1, HFE, ZNF160, DDX5, RARS2, LINC00106, ATR, ERN1, KCNQ1, SREK1, WDR47, WDR73, PIGO,
DYNLL1, GSDMD, CTDSP1, UBE2M, RMDN2, ERCC5, SUMF2, HRAS, CORO1B, TXNDC11, INPPL1, TNFRSF14, UBXN4, SPG11, ERI3, IREB2, PHACTR2, NEU1, FBXO45, KHNYN, HEMK1, NSMCE4A, KCTD14, TRPC4AP, PABPC1L,
FNBP4, MAN2C1, SON, ACADVL, ZDHHC6, PPP2R2C, SERP2, EIF4E, TMEM218, ANKRA2, GALM, STAT6, SLC25A38, SH3BP5-AS1, RBL2, ETAA1, VAV2, RBM47, ZNF641, C1RL, EPN2, RXRB, ACSF2, ZCCHC17, ZNF616,
ZNF740, RGL2, DELE1, PPCS, HSPBP1, SLC40A1, YWHAE, PGBD2, PPME1, C1RL-AS1, INSYN1, C2CD2, TBC1D8B, ACIN1, KCNK3, FBXL8, ZNF182, MAP3K15, HEXD, POLR2I, MLEC, ELMOD2, PHF11, PPP2R2B, IDH1,
OGFOD3, RBMX, SRPRA, VPS54, SETDB2, PPP6R3, EPHB4, PNN, ZNF69, DMAP1, POFUT2, PDIA5, TGOLN2, PFDN2, ZKSCAN3, PLXNB2, DAP, N4BP2L2, ANAPC4, ZNF266, CBX1, LSM8, AKTIP, ADORA1, GSTK1,
FBXO9, ACAD10, TBCB, UBE2D2, CHCHD6, HERPUD1, GLB1, TMEM198B, GNS, MARK4, HEXA, COPS9, PITHD1, ZNF655, AOX1, USP40, ZMYM6, ZNF234, L3MBTL3, NONO, ZNF275, TM9SF1, PCYT1B, LINC01569, TAF1C,
ARHGEF4, HMCES, RSRP1, SFXN2, ARFGEF2, GDF1, ACP2, KCNJ5, PEA15, SCPEP1, PIN1, ZNF737, EPHX1, GNAO1, PARP3, NEK8, MCFD2, PPP1R3F, WDR6, KCNMB3, DCTN1, DYNLT2B, GIT1, SMIM29, ARHGAP18,
POR, SELENOW, TMED4, DYNLRB1, SLC33A1, HHEX, NUDT3, POLR2F, GUSB, MCM9, PARP10, RRBP1, MON2, NUP43, ZNF765, ZNF224, SEPSECS, MSANTD2, TULP4, ZNF354B, KCTD17, ALDH16A1, USP46, BTBD10, ZBED5,
SLC30A7, HDAC11, TRIM4, PKN2, METTL3, VSIG10, TEP1, PYY2, TMEM147-AS1, ZNF140, ODR4, TRIM5, OTUD7A, TUBB2A, BCS1L, ANKRD13B, ZNF76, PFKP, CLCN7, PCED1A, ADPGK, GTF2IRD2B, STK32C, WASF1, SMCO4
